Compounds and their targets, Probes & Drugs
Organism: Homo sapiens

PD133212: DRD2 (biochemical pActivity 6.95; cellular pActivity 6.95)
SCH-26682: DRD2 (biochemical pActivity 6.96); DRD4 (biochemical pActivity 8.52)
PD133211: DRD2 (biochemical pActivity 6.97; cellular pActivity 6.68)
PD089295: DRD2 (biochemical pActivity 7.02; cellular pActivity 6.94); DRD3 (biochemical pActivity 7.54; cellular pActivity 7.54)
PD242465: DRD2 (biochemical pActivity 7.03; cellular pActivity 7.4); GRM2 (cellular pActivity 6.89); DRD3 (cellular pActivity 7.0)
PD217100: DRD2 (biochemical pActivity 7.04); HTR1A (biochemical pActivity 8.31)
PD092046: DRD2 (biochemical pActivity 7.05)
PD217076: DRD2 (biochemical pActivity 7.06)
PD093424: DRD2 (biochemical pActivity 7.08); DRD3 (biochemical pActivity 8.1)
PICLOZOTAN: DRD2 (biochemical pActivity 7.08); HTR1A (agonist; biochemical pActivity 9.33; drug target)
PD217301: DRD2 (biochemical pActivity 7.09); MAOA (biochemical pActivity 5.65); SLC6A4 (cellular pActivity 4.53)
SDZ-GLC-756: DRD2 (biochemical pActivity 7.12)
PD093432: DRD2 (biochemical pActivity 7.17); DRD3 (biochemical pActivity 7.42)
PD133207: DRD2 (biochemical pActivity 7.18; cellular pActivity 7.11)
PD090589: DRD2 (biochemical pActivity 7.21); DRD4 (biochemical pActivity 7.16); DRD3 (biochemical pActivity 7.96)
PD092877: DRD2 (biochemical pActivity 7.22); HTR1A (cellular pActivity 7.22); HTR7 (cellular pActivity 5.55)
PD216827: DRD2 (biochemical pActivity 7.28)
PD093440: DRD2 (biochemical pActivity 7.28); DRD3 (biochemical pActivity 7.4)
PD092052: DRD2 (biochemical pActivity 7.29; cellular pActivity 7.57); DRD3 (biochemical pActivity 8.37; cellular pActivity 8.32)
PD089605: DRD2 (biochemical pActivity 7.3); SLC6A4 (cellular pActivity 7.21)
PD093426: DRD2 (biochemical pActivity 7.31); DRD3 (biochemical pActivity 7.3)
PD093434: DRD2 (biochemical pActivity 7.31); DRD3 (biochemical pActivity 8.8)
PD241228: DRD2 (biochemical pActivity 7.34)
PD217417: DRD2 (biochemical pActivity 7.35); DRD4 (cellular pActivity 6.57)
PD178544: DRD2 (biochemical pActivity 7.45; cellular pActivity 7.07); DRD4 (cellular pActivity 7.29); DRD3 (cellular pActivity 7.17)
PD217186: DRD2 (biochemical pActivity 7.47); MAOA (biochemical pActivity 4.8); SLC6A4 (cellular pActivity 7.35)
AXAMOZIDE: DRD2 (biochemical pActivity 7.52)
UNC9995: DRD2 (biochemical pActivity 7.52; cellular pActivity 7.24)
RG-15: DRD2 (biochemical pActivity 7.62); DRD3 (cellular pActivity 9.4)
PD242462: DRD2 (biochemical pActivity 7.62); GRM2 (cellular pActivity 6.8)
MCL-515: DRD2 (biochemical pActivity 7.72)
PD089478: DRD2 (biochemical pActivity 7.72); SLC6A4 (biochemical pActivity 7.7)
PD181745: DRD2 (biochemical pActivity 7.74; cellular pActivity 7.33); DRD4 (cellular pActivity 8.59); DRD3 (cellular pActivity 7.25)
PD133208: DRD2 (biochemical pActivity 7.75; cellular pActivity 7.75)
PD181744: DRD2 (biochemical pActivity 7.7; cellular pActivity 7.09); DRD3 (cellular pActivity 7.02); DRD4 (cellular pActivity 8.77)
methotrimeprazine: DRD2 (biochemical pActivity 7.82); HRH1 (biochemical pActivity 9.24)
PD089591: DRD2 (biochemical pActivity 7.82); SLC6A4 (cellular pActivity 5.94)
PD133206: DRD2 (biochemical pActivity 7.82; cellular pActivity 7.8)
PD089476: DRD2 (biochemical pActivity 8.05); SLC6A4 (biochemical pActivity 7.72)
PD089468: DRD2 (biochemical pActivity 8.07); SLC6A4 (biochemical pActivity 6.27)
